Organism: Canis lupus familiaris
Source: Gene Ontology annotations
Aspect: biological process
Evidence codes: IEA electronic annotation; ISS sequence or structural similarity

Genes annotated directly (1):
- RAPGEF2 (Rap guanine nucleotide exchange factor 2): involved in, ISS

Genes annotated directly: involved in, IEA (5):
NPR2, HCN2, PDE2A, PDE3A, HCN4

GO term: cellular response to cGMP
Any process that results in a change in state or activity of a cell (in terms of movement, secretion, enzyme production, gene expression, etc.) as a result of a cGMP (cyclic GMP, guanosine 3',5'-cyclophosphate) stimulus.
Identifier: GO:0071321
Synonyms: cellular response to 3',5' cGMP; cellular response to 3',5'-cGMP; cellular response to cyclic GMP; cellular response to guanosine 3',5'-cyclophosphate
Parent terms: is a response to cGMP; is a cellular response to nitrogen compound; is a cellular response to oxygen-containing compound
